cysteine biosynthesis
Homo sapiens, HumanCyc, ConsensusPathDB

Genes (8):
MAT2B, CBS, AHCYL1, AHCYL2, AHCY, MAT2A, CTH, MAT1A
